Organism: Homo sapiens
Source: Human Phenotype Ontology gene annotations

Genes with this phenotype in their diseases (7):
- EFTUD2 (elongation factor Tu GTP binding domain containing 2): Mandibulofacial dysostosis-microcephaly syndrome (ORPHA:79113, very frequent)
- GLI2 (GLI family zinc finger 2): holoprosencephaly 9 (OMIM:610829)
- KAT6A (lysine acetyltransferase 6A): autosomal dominant intellectual disability-craniofacial anomalies-cardiac defects syndrome (OMIM:616268, 2/5)
- KCTD1 (potassium channel tetramerization domain containing 1): scalp-ear-nipple syndrome (OMIM:181270, 1/12); Scalp-ear-nipple syndrome (ORPHA:2036, very frequent)
- NUP188 (nucleoporin 188): sandestig-stefanova syndrome (OMIM:618804, 2/2)
- RAP1B (RAP1B, member of RAS oncogene family): thrombocytopenia 11 with multiple congenital anomalies and dysmorphic facies (OMIM:620654, 1/1)
- SF3B2 (splicing factor 3b subunit 2): craniofacial microsomia 1 (OMIM:164210, 1/8)

Phenotype: Underdeveloped tragus
Decreased posterolateral protrusion of the tragus.
Identifier: HP:0011272
Synonyms: Hypoplastic tragus; Hypotrophic tragus; Small tragus
Parent terms: is a Aplasia/Hypoplasia of the tragus
